DAP3
Homo sapiens, Harmonizome dataset Pathway Commons Protein-Protein Interactions

death associated protein 3. Mammalian mitochondrial ribosomal proteins are encoded by nuclear genes and help in protein synthesis within the mitochondrion. Mitochondrial ribosomes (mitoribosomes) consist of a small 28S subunit and a large 39S subunit. They have an estimated 75% protein to rRNA composition compared to prokaryotic ribosomes, where this ratio is reversed. Another difference between mammalian mitoribosomes and prokaryotic ribosomes is that the latter contain a 5S rRNA. Among different species, the proteins comprising the mitoribosome differ greatly in sequence, and sometimes in biochemical properties, which prevents easy recognition by sequence homology. This gene encodes a 28S subunit protein that also participates in apoptotic pathways which are initiated by tumor necrosis factor-alpha, Fas ligand, and gamma interferon. This protein potentially binds ATP/GTP and might be a functional partner of the mitoribosomal protein S27. Multiple alternatively spliced transcript variants encoding distinct isoforms have been found for this gene. Pseudogenes corresponding to this gene are found on chromosomes 1q and 2q. [provided by RefSeq, Dec 2010] (NCBI Entrez Gene Database, 7818)

Link: http://www.ncbi.nlm.nih.gov/gene/7818
Set type: interacting protein
Association: protein-protein associations from low-throughput or high-throughput protein-protein interaction data
Measurement: association by data aggregation

Genes (1296):
AAK1, AAMP, AARS2, AASS, ABCB7, ABCC5, ACACA, ACAD9, ACADVL, ACAT1, ACLY, ACOT9, ACTA2, ACTB, ACTBL2, AFG3L2, AGBL1, AGK, AGL, AGO1, AGO2, AGO3, AHCY, AHNAK, AHR,
AHSA1, AIFM1, AIMP1, AIMP2, AKAP1, AKAP8, ALB, ALDH18A1, ALDH1B1, ALDH1L2, ALDH2, ALDH3A2, ALYREF, AMPD1, ANAPC1, ANK2, ANKFY1, ANP32A, ANP32B, ANXA2, AP2B1, AP2M1, APC2, API5, APLF,
APOBEC3B, AR, ARG1, ARNT, ASPH, ATAD3A, ATAD3B, ATAD3C, ATG16L1, ATG3, ATG4A, ATG4B, ATG7, ATP1A1, ATP1A2, ATP5F1A, ATP5F1B, ATP5F1C, ATP5F1D, ATP5MG, ATP5PB, ATP5PD, ATP6V1G2, AUH, AZGP1,
BAG4, BCAS2, BCKDHA, BCL2L2-PABPN1, BCLAF1, BEND5, BMS1, BRIX1, BUB3, BUD23, BUD31, BYSL, C18orf32, C19orf53, C1QBP, C8orf33, CAD, CALR, CANX, CAPRIN1, CAPZA1, CAPZB, CARM1, CASP8, CAVIN1,
CAVIN3, CBR3, CBS, CC2D1A, CCAR1, CCDC86, CCDC88C, CCT2, CCT3, CCT4, CCT5, CCT6A, CCT7, CCT8, CDC42, CDC5L, CDK2AP1, CDKN2AIP, CDSN, CELF1, CEP250, CFL1, CHCHD1, CHCHD2, CHCHD2P9,
CHD4, CHERP, CHLSN, CHTF18, CHTOP, CIRBP, CIZ1, CKAP4, CKAP5, CKB, CLINT1, CLPX, CLTC, CLTCL1, CMAS, CNBP, CNN3, CNP, COA6, COL17A1, COLGALT1, COPB1, COQ8A, CORO1C, COX4I1,
COX5A, COXFA4, CPAP, CPSF1, CPSF2, CPSF6, CPSF7, CPT1A, CPT2, CRYBG1, CSDE1, CSNK2A1, CSNK2A2, CSNK2B, CSTA, CSTB, CSTF1, CSTF2, CSTF3, CTCF, CTNND1, CTPS1, CTSA, CUL3, CUL9,
CYP2C8, DARS1, DARS2, DAZAP1, DBR1, DBT, DCAF1, DDA1, DDB1, DDOST, DDRGK1, DDX1, DDX17, DDX18, DDX20, DDX21, DDX23, DDX24, DDX27, DDX28, DDX3X, DDX41, DDX46, DDX47, DDX5,
DDX50, DDX54, DDX56, DDX6, DECR1, DENND3, DGAT2L7P, DHCR24, DHX15, DHX16, DHX30, DHX36, DHX57, DHX8, DHX9, DIS3, DKC1, DLAT, DLD, DLST, DNAAF4, DNAJA1, DNAJA2, DNAJA3, DNAJC10,
DNAJC13, DNAJC7, DNAJC9, DOCK7, DOK1, DOK7, DPF2, DPY30, DRG1, DSG1, DSG4, DSP, DUT, DYNC1H1, DYNC1LI1, DYNLL1, DYRK2, EBNA1BP2, ECH1, ECI1, EEF1A1, EEF1A2, EEF1B2, EEF1D, EEF1E1,
EEF1G, EEF2, EFTUD2, EHHADH, EIF2AK2, EIF2S1, EIF2S3, EIF3A, EIF3B, EIF3C, EIF3CL, EIF3D, EIF3E, EIF3F, EIF3G, EIF3H, EIF3I, EIF3K, EIF3L, EIF3M, EIF4A1, EIF4B, EIF4EBP3, EIF4G1, EIF4H,
EIF5A, EIF5A2, EIF6, ELAVL1, EMG1, ENO1, ENO2, EPB41L1, EPRS1, ERAL1, ERH, ERLIN2, ESF1, ESR1, ESR2, ESYT1, ESYT2, ETFA, EWSR1, EXOSC1, EXOSC10, EXOSC2, EXOSC3, EXOSC4, EXOSC5,
EXOSC6, EXOSC9, F8, FADD, FAF1, FAM120A, FAM151B, FAM91A1, FAR1, FARS2, FASN, FASTKD1, FASTKD2, FAU, FBL, FCF1, FGFBP1, FIP1L1, FLAD1, FLCN, FLG, FLG2, FLNB, FLNC, FMR1,
FNIP1, FNTA, FOXK1, FOXK2, FTO, FTSJ3, FUBP1, FUBP3, FUS, FXR1, FYCO1, G3BP1, G3BP2, GABARAP, GABARAPL2, GADD45GIP1, GAPDH, GAR1, GARS1, GART, GEMIN5, GFAP, GGH, GLA, GLDC,
GLO1, GLUD1, GM2A, GMDS, GMPPA, GMPS, GNL2, GNL3, GPATCH4, GPC4, GPC6, GPI, GRB2, GRPEL1, GRSF1, GRWD1, GSTP1, GTF2I, GTF3C1, GTF3C2, GTF3C3, GTF3C4, GTF3C5, GTPBP10, GTPBP4,
GUCY2F, GVINP1, H1-0, H1-1, H1-10, H1-2, H1-3, H1-4, H1-5, H2AC4, H2AJ, H2AZ2, H2BC13, H2BC15, H2BC21, H4C6, HACD3, HADHA, HADHB, HARS2, HAT1, HAUS2, HBA2, HDHD5, HDLBP,
HERC2, HEXIM1, HIF1A, HK1, HLA-B, HNRNPA0, HNRNPA1, HNRNPA2B1, HNRNPA3, HNRNPAB, HNRNPC, HNRNPCL1, HNRNPD, HNRNPDL, HNRNPF, HNRNPH1, HNRNPH2, HNRNPH3, HNRNPK, HNRNPL, HNRNPM, HNRNPR, HNRNPU, HNRNPUL1, HNRNPUL2,
HP1BP3, HPRT1, HPSE, HSD17B10, HSD17B4, HSDL2, HSP90AA1, HSP90AA2P, HSP90AB1, HSP90AB2P, HSP90B1, HSPA1B, HSPA1L, HSPA4, HSPA4L, HSPA5, HSPA6, HSPA7, HSPA8, HSPA9, HSPB1, HSPD1, HSPE1, HSPH1, HTATSF1,
HUWE1, HYOU1, IARS1, IFI16, IGF2BP1, IGF2BP2, IGF2BP3, IKBKG, IL25, ILF2, ILF3, IMMT, IMP3, IMPDH2, IPO5, IQCB1, IQGAP1, IQGAP2, IQSEC1, IRGQ, IRS4, ISCA1, ITCH, JUP, KARS1,
KBTBD6, KCNH2, KCTD12, KDM1A, KEAP1, KHDRBS1, KHSRP, KLHL12, KPNA2, KPNB1, KRT1, KRT10, KRT13, KRT14, KRT16, KRT2, KRT24, KRT27, KRT3, KRT31, KRT33B, KRT35, KRT5, KRT6A, KRT6B,
KRT6C, KRT71, KRT75, KRT76, KRT77, KRT78, KRT80, KRT82, KRT85, KRT9, KYAT3, LAD1, LAMA5, LANCL1, LARP1, LARP4, LARS1, LDHA, LDHB, LETM1, LGALS3BP, LGMN, LIG3, LIN7A, LLGL1,
LONP1, LRPPRC, LRRC15, LRRC47, LRRC59, LSM2, LSM3, LSM6, LSM7, LTV1, LUC7L2, LYAR, LYZ, MAGT1, MALSU1, MAMDC2, MAP1A, MAP1B, MAP1LC3A, MAP1LC3B, MAP1S, MAP4, MAP7D1, MARK2, MARS1,
MAT2A, MATR3, MAX, MBL2, MCAT, MCCC2, MCM3, MCM4, MCM5, MCU, MDH2, ME2, MED1, MED17, MED30, MED4, METTL17, MEX3C, MGME1, MICU1, MICU2, MIF, MMAB, MMP2, MMUT,
MOGS, MOV10, MPHOSPH10, MPP2, MRM1, MRM3, MRPL1, MRPL10, MRPL11, MRPL12, MRPL13, MRPL14, MRPL15, MRPL16, MRPL17, MRPL18, MRPL19, MRPL2, MRPL20, MRPL21, MRPL22, MRPL23, MRPL24, MRPL27, MRPL28,
MRPL3, MRPL32, MRPL37, MRPL38, MRPL39, MRPL4, MRPL40, MRPL41, MRPL43, MRPL44, MRPL45, MRPL46, MRPL47, MRPL48, MRPL49, MRPL50, MRPL51, MRPL53, MRPL54, MRPL55, MRPL58, MRPL9, MRPS10, MRPS11, MRPS12,
MRPS14, MRPS15, MRPS16, MRPS17, MRPS18A, MRPS18B, MRPS18C, MRPS2, MRPS21, MRPS22, MRPS23, MRPS24, MRPS25, MRPS26, MRPS27, MRPS28, MRPS30, MRPS31, MRPS34, MRPS35, MRPS5, MRPS6, MRPS7, MRPS9, MRRF,
MSH2, MSH6, MTAP, MTDH, MTFMT, MTG1, MTHFD1, MTHFD1L, MTIF2, MTPAP, MTPN, MTRES1, MTREX, MYBBP1A, MYC, MYCBP2, MYH10, MYL12A, MYLK2, MYO1B, NAA38, NAP1L1, NAP1L4, NARS1, NASP,
NAT10, NBR1, NCAPD3, NCBP1, NCOA3, NCOA5, NCOA7, NCOR1, NDUFA13, NDUFA9, NDUFAF3, NDUFS1, NDUFS2, NDUFS3, NDUFS8, NDUFV1, NEDD4, NEDD8, NEK1, NEK9, NELFB, NELFE, NFKB1, NFKB2, NGRN,
NIP7, NIPSNAP1, NIPSNAP2, NKRF, NME1, NME4, NOA1, NOC2L, NOC3L, NOC4L, NOLC1, NOM1, NONO, NOP14, NOP16, NOP2, NOP53, NOP56, NOP9, NPM1, NQO2, NR3C1, NRIP1, NSMAF, NSUN2,
NSUN4, NUCLEOLIN, NUDT1, NUDT16L1, NUDT21, NUP210, NUP214, NUP88, NUSAP1, NXF1, OAT, OBSL1, OXA1L, P4HB, PABPC1, PABPC3, PABPC4, PABPC5, PABPN1, PACS1, PAICS, PAIP2, PARN, PARP1, PARS2,
PATL1, PCBD1, PCBP1, PCBP2, PCCB, PCMT1, PCNA, PDCD6, PDCD6IP, PDHB, PDIA3, PDIA6, PDK3, PDXK, PEBP1, PEF1, PES1, PFN1, PFN2, PGAM5, PGGT1B, PGR, PHB1, PHB2, PHF5A,
PHGDH, PKM, PKP1, PKP3, PLA2G7, PLCD3, PLEC, PLK1, PLOD1, PLOD3, PLRG1, PMPCA, PMPCB, PNO1, PNPLA6, PNPT1, POFUT2, POLD1, POLD3, POLDIP2, POLDIP3, POLR1A, POLR1C, POLR1G, POLR2A,
POLR2B, POLR2C, POLR2D, POLR2E, POLR2H, POLR2I, POLR3C, POLRMT, POP1, PPA1, PPARA, PPIA, PPIG, PPIL4, PPP1CA, PPP1CB, PPP1CC, PPP1R10, PPP2CA, PPP2R1A, PPP2R2B, PPP3CB, PRDX1, PRDX2, PRDX3,
PRDX4, PRDX5, PRDX6, PRH2, PRKAA1, PRKACA, PRKAG1, PRKAR2A, PRKCD, PRKCI, PRKCZ, PRKDC, PRKN, PRMT1, PRORP, PRPF19, PRPF3, PRPF31, PRPF38B, PRPF39, PRPF4, PRPF6, PRPF8, PRPH, PRRC2C,
PSMB1, PSMB5, PSMC4, PSME3, PSPC1, PTBP1, PTBP3, PTCD1, PTCD3, PTRH2, PUF60, PUM3, PURA, PUS1, PUSL1, PWP1, PYCR2, PYCR3, PYGL, QARS, RAB11FIP5, RAB3GAP2, RACK1, RAE1, RALY,
RALYL, RANBP2, RANBP6, RARS1, RARS2, RASSF1, RASSF5, RBBP4, RBBP6, RBFA, RBM10, RBM12B, RBM14, RBM15, RBM15B, RBM17, RBM19, RBM22, RBM26, RBM27, RBM28, RBM3, RBM34, RBM39, RBM42,
RBM4B, RBMX, RBMXL2, RCBTB1, RCC1L, RCC2, RCN2, RECQL, RFC1, RFC2, RFC4, RFC5, RIBC2, RNMT, RNPS1, RO60, RPF2, RPL10, RPL10A, RPL10L, RPL11, RPL12, RPL13, RPL13A, RPL14,
RPL15, RPL17, RPL18, RPL18A, RPL19, RPL21, RPL22, RPL23, RPL23A, RPL24, RPL26, RPL26L1, RPL27, RPL27A, RPL28, RPL29, RPL3, RPL30, RPL31, RPL32, RPL34, RPL35, RPL35A, RPL36, RPL36A,
RPL36AL, RPL37A, RPL38, RPL4, RPL5, RPL6, RPL7, RPL7A, RPL7L1, RPL8, RPLP0, RPLP0P6, RPLP1, RPLP2, RPN1, RPP38, RPS10, RPS11, RPS12, RPS13, RPS14, RPS15, RPS15A, RPS16, RPS17,
RPS18, RPS19, RPS19BP1, RPS2, RPS20, RPS23, RPS24, RPS25, RPS26, RPS27, RPS27L, RPS28, RPS29, RPS3, RPS3A, RPS4X, RPS5, RPS6, RPS7, RPS8, RPS9, RPSA, RPTN, RPUSD3, RPUSD4,
RRP1, RRP12, RRS1, RSL1D1, RTCA, RTCB, RTRAF, RUVBL1, RUVBL2, S100A10, S100A8, S100A9, SAFB, SAFB2, SAMHD1, SARS2, SART1, SART3, SDAD1, SDHA, SDHB, SEC23A, SEC23B, SEC24A, SEC24B,
SEC24C, SEC61A1, SEPTIN2, SEPTIN7, SEPTIN9, SERBP1, SERPINB3, SERPINH1, SET, SF1, SF3A1, SF3A2, SF3A3, SF3B1, SF3B2, SF3B3, SF3B4, SF3B5, SFPQ, SFXN1, SGPL1, SHMT1, SHMT2, SKIC3, SKIC8,
SLC16A1, SLC1A3, SLC25A1, SLC25A10, SLC25A11, SLC25A12, SLC25A13, SLC25A18, SLC25A3, SLC25A4, SLC25A5, SLC25A6, SLC27A2, SLC3A2, SLIRP, SLK, SLTM, SMAD6, SMARCA4, SMARCB1, SMARCC1, SMARCC2, SMC1A, SMC2, SMC3,
SMC4, SMURF2, SND1, SNRNP200, SNRNP27, SNRNP70, SNRPA, SNRPA1, SNRPB, SNRPB2, SNRPC, SNRPD1, SNRPD2, SNRPD3, SNRPE, SNRPF, SNRPG, SNU13, SOX15, SOX2, SPATS2L, SPTAN1, SPTBN1, SQSTM1, SREK1,
SRP14, SRP9, SRPRA, SRPRB, SRPX, SRRM2, SRRT, SRSF1, SRSF10, SRSF11, SRSF2, SRSF3, SRSF4, SRSF5, SRSF6, SRSF7, SRSF9, SSB, SSBP1, SSR4, STAU1, STBD1, STIP1, STK3, STK4,
STOML2, STRAP, STRBP, SUB1, SUCLA2, SUCLG1, SUCLG2, SUMO2, SUMO3, SUPT4H1, SUPT5H, SUPV3L1, SYNCRIP, SYNE1, TAF1, TAF15, TARDBP, TARS2, TBC1D15, TBC1D2B, TCEAL1, TCP1, TDRD5, TECR, TEFM,
TEX10, TFAM, TFB1M, TFB2M, TFG, TGM1, TGM3, THBS1, THNSL1, THOC6, THRA, THRAP3, TIA1, TIAL1, TICAM2, TIMM21, TIMM50, TJP1, TMC1, TMED1, TMED10, TMED2, TMED7, TMED9, TMEM109,
TMEM160, TMEM214, TMLHE, TMPO, TNFRSF10A, TNFRSF25, TNRC6B, TOE1, TOP1, TOX4, TP53, TPI1, TPR, TRA2A, TRAP1, TRIM11, TRIM21, TRIM24, TRIM25, TRIM28, TRIM29, TRIM41, TRIM45, TRMT10C, TRMT112,
TRMT6, TRMT61A, TRUB2, TSFM, TSLIG3A, TSLIG3B, TSR1, TSR2, TTBK2, TTN, TUBA1A, TUBA1C, TUBA3C, TUBA4A, TUBB, TUBB1, TUBB2A, TUBB4B, TUFM, TUT4, TWNK, TXN, U2AF1, U2AF2, U2SURP,
UBA5, UBA52, UBB, UBC, UBE2L3, UBE2O, UBR4, UBR5, UFL1, UNC80, UQCRC1, UQCRC2, UQCRFS1, USP10, USP11, USP34, USP39, USP7, USP9X, UTP14A, UTP23, UTP3, VARS2, VCP, VDAC1,
VDAC3, VIM, VSIG8, WBP2, WDFY3, WDR48, WDR5, WDR62, WDR77, WWP1, WWP2, XAB2, XPNPEP3, XRCC5, XRCC6, XRN2, YAE1, YARS2, YBEY, YBX1, YBX3, YLPM1, YME1L1, YTHDC2, YTHDF2,
YTHDF3, YWHAE, YWHAQ, YWHAZ, ZC3H11A, ZC3H14, ZC3H15, ZC3H4, ZC3HAV1, ZC3HAV1L, ZCCHC3, ZCCHC8, ZFP91, ZFR, ZNF207, ZNF326, ZNF510, ZNF638, ZNF787, ZNHIT3, ZRANB2
